Organism: Homo sapiens
Source: ChEA3 tissue library, other lower GI
Content: genes co-expressed with the factor in samples of this tissue

Co-expressed genes (300):
PCDHB12 AC007000.10 RP1-290F12.3 RP11-522B15.6 PDE6C BNIP3P26 AACSP1 DPY19L2P1 PFN1P2 INSL4 CBR4 ZNF676 ZNF721 ALG10B RP13-210D15.8 RP11-219A15.1 CATSPERE RP11-210N13.1 ZNF107 ZFYVE16 NRG4 SAMD3 TIGD7 MICU3 TLCD4-RWDD3
RP11-678L1.1 BNIP3P17 GLIPR1L1 ZNF680 RP11-64D22.1 ZNF726 PABPC4L KRABD5 RP11-995C19.2 TRNT1 JRKL CTD-2623N2.3 ZBTB26 RFX3 RPE DPY19L2 CHORDC1 FOXD4L5 DHX36 CDH12P2 MTX3 BNIP3P39 ANKRD26P4 TDRD6 IFT80
RP11-474D14.2 TAS2R20 RP11-611L7.2 NIPSNAP3B SLFN12 ERI1 TMEM167A ZNF117 UBE2Q2 ASB4 EFCAB7 TAF1A RFXAP BEND6 RP3-382I10.7 FGFR1OP2 GLYAT RP11-586E1.1 WDR35 RP11-526D8.11 GPR135 SFPQ RP11-382D8.3 SYNCRIP VNN3P
RP3-468K18.6 WDR5B HNRNPU SMC6 NHS RP11-814E24.3 PHTF1 RP11-192M23.1 AL596220.1 ZNF37BP DSCC1 GGNBP1 ZRANB2 YAP1 CEP85L RP11-797H7.1 ZNF736 DTWD1 ZNF812P MFAP3L CRYZP1 CTDSPL2 RP11-798G7.4 TRAPPC6B TRIM60P18
NFYB CLHC1 RP11-724O16.1 EED NAALAD2 SPATA2P1 ZNF441 PMS1 CTC-412M14.5 DCAF17 SOCS4 FAM120C CTC-493P15.2 ZNF354C APLF ZNF92 ZNF816-ZNF321P GTF2A1 IFNW1 ZNF670 AC008914.1 SPCS3 SOHLH2 ZNF572 ZBED8
G2E3 CUL5 ZPBP2 PTEN CCNJ ATRX DDX6 ZFP2 RBAK ZNF182 SPDYA ZNF214 RP11-686D22.3 RP11-271K11.5 WDR89 CCDC82 CMTM6 ATG4C CAPS2 ZNF770 ZNF878 VN1R83P BCLAF1 INTS2 NOXRED1
ACSBG2 TMEM123 LECT2 RP11-562I5.1 MYBL1 B3GALNT1 BMI1 PHF6 SEPTIN14 SLC22A16 ZNF326 CHIC1 CTD-2062F14.2 GNPDA2 PCNP AC026348.1 ZNF781 TIMM9P2 CARF GOLGA8J SPIN3 ZNF443 ERVFRD-3 RP11-258C19.4 ZBTB6
TRUB1 RGS22 IGIP SRSF10 CCDC160 RP11-517P14.7 POLR2KP1 KLHDC1 ARL6 RNF138 ATXN1 TRIM23 TTC14 PURB AKR1B10P2 PAPOLA KATNBL1 GASK1B OSTCP1 FUT9 PCDHB14 FAM199X FAM13B ZNF25 PARPBP
EIF3EP1 PEX3 C18orf54 SLC25A36 PCDHB15 ZDHHC17 RAB28 RP11-562I5.2 RP11-242D8.2 RANP4 ECM2 ZNF709 DCD ZNF728 SUV39H2 SLC68A2P RP11-488L18.4 C21orf91 ZNF85 ALG6 RAD50 CALM2P2 NMD3P1 ZNF879 PPM1L
BBS10 TAS2R14 CTD-2331H12.5 KRR1P1 RAB11FIP2 RP4-800G7.3 RP11-537E18.1 ZFP69 OXR1 RP11-255H23.5 POLI SPRY3 FMR1 DEFB122 ZNF181 ZNF624 NXT2 MFAP3 AL354822.1 GPR137C DNAJB14 TRMT13 ZNF682 MYSM1 TIA1
FAM76B MIS12 PAN3 NAA16 LONRF1 RP11-478C6.6 RP1-39G22.4 LPAL2 AC069282.6 GOPC CHML RP1-7G5.5 BMS1P16 PCDHB4 RP11-458F8.1 WRN MRE11 GTF2H2C_2 POT1 AC073415.2 CTD-2561J22.2 NUFIP2 BMPR1B ZNF253 ZNF37A
PRKD3 RAB18 GOLT1B XRCC4 KANSL1L RP11-514O12.4 NFAT5 RP11-326C3.16 RP11-397J20.1 ANGEL2 SYCP2 TSLIG3B STAM2 RP11-379B18.1 ZNF491 NAP1L1 ZNF93 TMEM263 SNX16 SPIN4 YWHAZP4 QKI ZNF569 JMY RP11-110I1.5

Transcription factor: ZNF727 (zinc finger protein 727)
